microRNA set: lipid tube assembly (GO:0060988)
Species: Mus musculus
Database: miEAA, GO Annotations indirect mature

microRNAs (2):
mmu-miR-1969, mmu-miR-340-5p
